Obacunone
Homo sapiens, DSigDB

Evidence: PubChem bioassay activity

Targets (1):
- FGF22 (fibroblast growth factor 22)
